MARS
Homo sapiens, Harmonizome dataset Pathway Commons Protein-Protein Interactions

methionyl-tRNA synthetase. This gene encodes a member of the class I family of aminoacyl-tRNA synthetases. These enzymes play a critical role in protein biosynthesis by charging tRNAs with their cognate amino acids. The encoded protein is a component of the multi-tRNA synthetase complex and catalyzes the ligation of methionine to tRNA molecules. [provided by RefSeq, Jan 2011] (NCBI Entrez Gene Database, 4141)

Link: http://www.ncbi.nlm.nih.gov/gene/4141
Set type: interacting protein
Association: protein-protein associations from low-throughput or high-throughput protein-protein interaction data
Measurement: association by data aggregation

Genes (1914):
RPS6KA4 CHI3L1 AP1B1 RACK1 WDR5 SKP1 EIF2S1 KRT4 AFG3L2 DDX50 RPP38 ATP2B1 RBM19 RPL12 H1-1 ILF2 XPO1 SYNCRIP CHCHD1 RPS4X DYNC1I2 CSTF1 PRPF6 TSLIG3A AZGP1
GANAB YWHAQ CSE1L H1-0 CUL4B ARL2 RRM1 KRT31 COX6C RAB14 DDX1 DAD1 SAFB2 TP53BP1 HUWE1 EIF4H NRDC NOMO3 NOB1 SEC23B IMMT BUB3 RPL5 CHMP2A CAMK1D
POP4 HM13 PYCR1 EPPK1 NIPSNAP2 S100A10 SMU1 DARS2 ACOX1 GNA12 CCDC86 NCSTN KRT2 GID8 SRSF4 COPB1 PPM1F TUBB2A MLEC MTREX CSNK1A1 GNB1L GNL2 CELF2 H1-4
CLPB PFDN2 MCM6 KRT27 RPL36 BOLA2 SSR4 NUCLEOLIN SQSTM1 IPO13 RAB6A ATAD1 NUP210 CLTA NOA1 H1-10 YBX1 RBM39 CCT2 RPL34 QKI RPL26L1 PSMA3 CPSF3 EMD
TUBA3C CLIC1 YTHDF2 RPL27A FYCO1 MRPL43 EIF4A1 PSMB1 KRT1 PRP4K PSMC5 SLC25A21 GSTP1 FDFT1 SMCHD1 PTPN14 BCR LIG3 RCC1 IPO4 CCT7 GTF3C3 HBG2 TRMT1L PTGES3
ERCC3 SDF2L1 SAR1B GRK2 POLR1C PRKDC ATP6V1H RPS15 MLF2 FGFBP1 RPS29 SUPT5H TFG P4HB HNRNPA0 PFN2 PAICS MRPL15 HACD3 UHRF1 EIF3E DDB1 NUP205 LANCL1 SEPTIN2
GNL3 TIMM13 TOMM34 CHP1 RFC5 YWHAB SLC25A33 RPS6 AHCY RPS6KA2 EIF2S2 MYO18A TMEM160 TRIP13 ERH DDRGK1 RPS3 PTCD3 SRSF9 CTSA ATXN2L SRSF7 LARP1 FKBP4 PRPF8
SLC25A11 PDPK1 THRAP3 SEC22B PTGES2 AP3B1 IARS1 DCD RPL13A SNRNP70 MAP3K1 ZC3H4 TM9SF2 AKAP8 ATP4A PABPC4 DSP SRSF2 SFXN3 RCC2 EP400 TMEM33 HNRNPU EFTUD2 RPS28
KRT9 NOC2L ATP6V1B2 PACS1 DDX6 APRT NXF1 ARF4 ATP6V1G2 PKN1 H4C6 YARS1 ATP1A1 LYPLA1 LYPLA2 BZW2 HIGD1A MYCBP2 RBM27 ABCD3 CHD3 GSK3B ATP2A1 HNRNPH1 ILKAP
MAGED1 GTPBP10 PSMB2 HSPD1 UBE2L3 SNRPB IFI16 RRS1 GTF3C2 RPS8 PLS1 SFXN1 DHX15 RBM28 ZFP91 COX5A CCN1 TECR RANBP1 DNMT1 TRIM28 CLPX TUBB3 PLRG1 TUT4
SLC25A5 CYB5R3 LUC7L2 RPL35 SERPINB8 AGBL1 TNPO3 DOCK8 UBA5 NUDT1 ZC3HAV1 KRT80 RFC1 SLC25A22 MRPS2 NAA38 CLINT1 OLA1 SURF4 RBBP7 STON2 DDX20 LYPLAL1 BAG6 HNRNPLL
DPF2 RANBP9 CPT1A KRT16 PLOD1 SFPQ RASSF5 MRPL9 VAPA CHTOP TOP1 NEK1 NDUFAF4 ELMO2 LYZ UQCRC1 NEDD4 MARK2 MAGED2 VASP SLC25A4 BSG PSMD7 ASF1A RPLP2
DHX36 PPP2R5C RO60 COXFA4 YTHDF3 HEXIM1 PPP2R1A MAP3K11 AAK1 KRT71 COPA RPS13 VPS35 DHX30 VIM CMYA5 SEC63 RAB1B ATG7 TMED10 GMPS MRPS9 ATP5F1D TAGLN2 PSPC1
FOXK2 SLTM NOP9 ATP5F1A COPG1 ADRM1 PLK1 SMC4 MRM1 CD2AP EDC4 ARG1 PECR HSPA8 TBC1D15 DDX24 GRB7 ESYT2 ATP5MF WDR62 EIF3F COL17A1 PUS7 CTCF PRRC2C
PSMC6 RPS12 LIN7C PARP1 HSPA4 RBM12B RNF2 RBM3 ITGB2 AGPAT5 TNPO1 SHOC2 SLC25A1 LAMA5 SGPL1 LARP4 CLPP HNRNPC TMEM109 FLNC NONO CBL SET RPLP0 DLAT
ZNF121 DDX23 MAP1S GNB3 NFATC2IP DNAJC11 IGF2BP2 SART1 ACP1 DDX52 UBE2NL RPL19 HNRNPA1 LSM6 OGDHL CAMK2G PIK3R2 HSPA1B AIMP1 GALK1 HIP1R RPL10 RPS14 DHCR24 CWF19L1
ABCE1 HYOU1 ZC3H15 TUBA4A AP2B1 HSDL2 BLVRB IRAK1 H2BC21 TMEM214 POLR3A ELOC PHGDH GTF3C6 PPID ZNF638 CKAP5 TNPO2 SLIT2 HSD17B4 FXR1 PES1 SQOR DNAJC13 SRPK1
MDN1 ZMPSTE24 TRIM41 GPRC5A DAZAP1 LUC7L3 ZNF326 G3BP2 SSRP1 HELLS SH3BP1 GPATCH4 NOP16 ZNF281 SYMPK EZR SF3A2 CCDC124 NAP1L4 HNRNPDL RPS5 FAM120A THBS1 EIF3I CLGN
WBP2 MRPS34 TUBA1A HNRNPK SEPTIN9 FSCN1 HSPA1L PSME4 PPP1R10 TRRAP CTSH DNM1L ETFA FTSJ3 SUPT4H1 EGFR SNRPC STAT2 ATP5PO SCAF4 ATP2A3 CAPZA1 TMX1 CAPRIN1 ITGA5
PPT1 EXOSC10 SREK1 GYS1 DNAH1 LAMP1 KRT18 RPL23A ACO2 MATR3 AFDN TOMM22 TUBB1 TRAFD1 DLST RAMAC RBMXL2 SF3A3 SPATS2L RPL13 CALR EMG1 YWHAG POP1 NSRP1
POLR1G TIMM23 KIDINS220 PKP1 TUFM TCERG1 CYCS CIZ1 NUP133 STT3A DCTN2 POLD2 KRT82 PPP1CB NUFIP2 ACTN1 MPHOSPH10 PSMA6 TXN AARS1 KHDRBS1 SF3B4 ANP32B CLN6 EIF4G2
TUBA1B EIF3C ACTR3 PICALM SF1 RPS4Y2 H2AC4 ATP1A4 GTF2E2 RAVER1 MRPS23 DNAJA2 RBM4B IMP3 TTBK2 SLC2A1 CTNND1 SDCBP RTCB CDC42EP1 ATP5ME ATP5MK A1CF NAT10 PRR4
MYO5C HRNR IKBIP CSTF3 EPRS1 PABPN1 U2SURP CTSD SRP14 RPL7 NBR1 MYO1B FUBP1 ARHGEF7 SCRIB DSG1 STXBP2 DARS1 MYBBP1A PEG10 TOMM70 PCBP2 NUSAP1 RTCA SMC2
RAD23A TPP1 ACTG2 SYNE1 FAM186B IQGAP3 MBD3 RCN2 MCM3 CAT PSMA1 MTHFD1L OSGEP PEF1 SLC25A10 PRKAB1 GFAP SRM ADAMTSL4 KLC1 PGRMC2 LMAN2 EXOC5 TTC27 PEG3
ATG16L1 DECR2 PCBP1 NME2 EIF4B YAE1 SLC37A4 METTL1 MOV10 HNRNPM PSMD12 MACF1 GNAI2 PUS7L SMARCC2 POFUT2 TSLIG2 YES1 GEMIN5 SLC25A12 PDIA4 RFC4 SEC31A GNAS VARS1
RPL35A EEF2 SND1 CYFIP2 ANKFY1 DNM3 NEK9 MTHFD2 NPM1 GEMIN4 KIF2C PIP4K2A FAF2 SCYL1 ALKBH5 PRPF31 RPLP1 GSTK1 AAMP CLTC PPP1CA PPA1 LZTR1 TNRC6B HBE1
GLRX3 KIF5B HNRNPF RPS19BP1 HEATR1 PSMB5 SYNJ2BP PUF60 TUBB RPS9 ACTL6A STK10 MTHFD1 NARS1 BUD23 RAB11A MDM2 GRK3 NOM1 KARS1 PNN SUCLG1 IGHG1 DNAJB1 RPS23
MYO9B NDUFS7 SNRPA GAK TBKBP1 RPS6KA6 DUT PGRMC1 MARCKSL1 ALYREF EIF4A3 STAU1 GSK3A MSH6 HSPA6 EBNA1BP2 HBG1 ATG4B LAD1 MRPS16 CDK1 U2AF2 EPS15 EXOSC2 NUDT21
RPS21 SEPSECS TRMT61A ATP2A2 LGALS1 BABAM2 HNRNPCL1 SARS1 IQCB1 SEC61B NARS2 SRP9 DIAPH1 PGD S100A7 KRT5 RPS6KA3 IRS4 PSMA4 AGO1 PDF POLR2E RPA1 CIRBP HSPH1
DBN1 TAF15 AHNAK TPR WDR77 UBA52 PLCD3 DDX18 MRTO4 SF3B5 APOBEC3B DOCK7 KRT35 HSP90AB4P KRT13 VDAC2 YWHAE EEF1A1 ITGA4 UBL5 TRMT112 DHX16 EIF2S3 PSMC3 UTP14A
MRPL19 DHRS2 POLDIP2 LAMB2 TUBB4B HBA2 POLD3 PSMA2 ATP5PD MAFK PSMB4 PCM1 AKAP1 AIFM1 CRKL ACTA2 SSB HNRNPUL2 TIMMDC1 MGME1 RAB21 GTF2B RPL36A PSMC2 TUBB4A
PDCD10 RPS24 NUAK1 ATXN10 PYGL API5 ACTC1 DDX56 DNAJA4 OGDH DDX54 C1QBP UTP23 RPL37A ACACA HNRNPR RBBP6 XPO7 MMS19 DHCR7 HDAC5 EIF4E PPIA LSM14A CHCHD6
CNBP DHRS7 IST1 UBE2C MRPL48 NDUFS3 BAG2 KRT15 ZNF787 SF3B2 EIF5A2 NOP53 MCCC2 CDC37 TRAF6 HSPA4L ASPH TARS1 IMPDH2 MLLT11 RBM12 PLOD3 AP2S1 SMC3 KRT24
STK4 EIF3M NAA15 SUB1 RFC3 RPS11 DNAJC9 GM2A SLC25A13 POLR2B HEATR3 CAVIN1 PTCD1 ACTBL2 RPS16 CNOT1 AURKA ENO1 OTULINL STK3 FASTKD2 PDXK ANKHD1 CDC5L FUS
HSP90AA1 H3-4 LARP4B UPF1 NOMO1 IPO7 CSTB MBNL1 MICOS13 COX4I1 VDAC1 DECR1 H2BC13 RAE1 LSM3 FN1 DHX8 MRPS17 GIGYF1 SLC25A24 ALDOA MSH2 RAB35 RUVBL2 POLE
AGL PFKP IDH3A ACLY DDOST RFT1 TJP2 SYNGR1 ULK3 HIP1 CHD4 SCO2 MAX SLC3A2 HADHB STAT5B MRPS18C TAF1 TYMS POLR1A C3 MRPS22 CHCHD3 CANX CYRIA
MPP2 KRT14 TSR2 UFL1 STBD1 ZCCHC3 RPS25 EXOSC3 ARF5 ALDH18A1 FBXO25 NSMAF PRKCA KRT85 DKC1 DDX3X FBXO22 CALD1 VCP PPP2R2A PABPC1 TNK2 DRG1 ERLIN2 LYAR
SPTLC1 DNAJB6 RHBDD2 RRP1 TBC1D2B DYNC1LI1 ERP44 FEN1 GIPC1 PPP2R1B DGAT2L7P VAT1 MRPL11 CHLSN HDAC2 HSPB1 HAT1 HNRNPH3 FAU PPP2CA PSMC1 NOP14 ARL8A KPNA2 DDX39B
USP10 RAC2 LRPPRC PARN HMGB2 NACA VTA1 GRB2 HARS1 CKAP4 NOP56 TJP1 RCBTB1 PRKCI RPL26 GTF2E1 GOLGB1 BCAS2 RPTN ENO2 PSMD14 SIK3 IKBKE POP5 PTRH2
CHTF18 RBM17 SEC24C TMEM205 PI4KA FTO LCP1 ASCC3 KRTCAP2 CAD SRSF5 SMARCA4 PELO FER UBA1 COBLL1 ARHGAP4 POLR2A HNF4A FANCI NFKB2 DYNC1LI2 IKBKB ARRB1 BAG4
SMARCA5 MCM7 CAMKK2 NUP155 ATP5PF EIF4ENIF1 TNFRSF10D BEND5 PSMD11 EXOSC5 SERPINB3 RPS18 SMARCB1 RAN CDIPT ATP2B3 RPS2 MTDH ALAD SDAD1 HDAC1 DTYMK MTA1 ZCCHC8 PSMD13
SRPRA MRPL12 DDX42 PSMD4 SLC1A5 PYCR3 HMGB3 UBA7 INPPL1 CEPT1 KCNAB2 CACYBP EIF5B CAMK2D KRT6B RPL18A SMC1A SUMO2 TARDBP MTFMT PSME3 SLC39A7 ATP1A2 ATP5F1C ACOT8
KRT10 MRPS15 DLD MRPL41 GUF1 RPL17 RAP1B DNAJB11 BCAP31 AGK TMED2 ELOB MCM4 MEMO1 HSD17B12 MAP7D1 NSF TGM3 EIF3B RPL14 KRT78 CYB5B ERI1 XPO4 IPO5
AASS MAD2L1 SCFD2 MICU1 OAT PFKL EXOSC4 KDELR2 TSN DYNC1H1 MAPK1 POLRMT NUP88 DPY30 HPSE AK2 KLHL12 FLNB PPA2 ILF3 DIS3 LSM14B SRRT CYRIB CPSF7
ME2 RPL21 LARS1 ATG3 NUP214 YLPM1 PPP6R3 IRGQ CTPS1 CASK UCK2 RPS15A DIMT1 GART SERBP1 STAT1 HSP90AA2P RANBP6 MAP1LC3A PAFAH1B3 CSNK2A1 TIA1 SF3A1 F8 WDR6
RPS7 ABT1 PRPF38B KRT8 PDHA1 FBXO6 PHB2 EIF2AK4 SRSF11 ANK2 BRF2 MPG PRPF39 SRSF6 M6PR DOK7 SNRPD2 SAFB ETF1 KPNB1 PPP3CB PRKCSH CCAR1 ACOT9 AUH
TFB2M DDX47 CCT6A TFPI ATP1A3 KCTD12 XRCC6 TANK ERLIN1 COX17 MTA2 SLIRP GTPBP4 ADD3 PRKAG1 RAB5C KRT19 SSR1 CNP RPS19 EIF3G BCL2L2-PABPN1 GVINP1 UBC PDHB
FLOT1 RRBP1 PNKD CORO7 SNU13 GTF3C1 SLC25A3 RPL27 XRN2 RNPEP MED1 HMGB1 GABARAP RPL28 IQSEC1 PKN2 LUC7L KEAP1 FLNA ATP5F1B EWSR1 MAPK14 KIF5A NTPCR LSG1
LRRC15 ANP32A MICU2 RARS2 SEC61A1 CDKN2AIP H1-3 PRKAR2A WDR36 PRDX3 HNRNPA3 PSMD6 CCDC47 ZYX THUMPD1 SNX3 LRRC59 LIMA1 RELA ADK MACROD1 PSMA5 ESD ACTN4 POLR2C
HDLBP RPL15 RPL38 GMDS SF3B3 XRCC5 POLR3C CPSF2 MRPL16 FERMT3 RANBP2 DDX3Y DHRS7B HTATSF1 ZC3H14 NIBAN1 MPO KRT75 BCLAF1 TFAM RAF1 PMVK EHHADH SRI CCT8
CCT5 PIGK RPL10A GUCY2F DYNLL1 NAPA UTP18 PRKAG2 PPIL4 AZI2 CUL4A ABCB7 LMAN1 KRT33B FARP1 EEF1D KRT77 RPL22 AIMP2 ANXA1 TARS2 WASHC5 RBM15B MYO9A HAX1
FMR1 NDUFA2 LSM7 KHSRP PRPF4 YBEY GAPDH RNH1 ADD1 MTPN MAP1B ILK SDHB GARS1 ST13 MTAP RAB7A NDUFS2 TUBB2B CNOT11 RBM34 EPHX1 RBM10 RPS26 ABCF1
USP7 SLC7A5 RPS17 TMC1 GABARAPL2 ATP2B4 TSLIG3B AP2M1 HP1BP3 OSBPL8 CFAP410 KTN1 HSPA5 PIN1 MAGT1 S100A11 NSUN2 SDCCAG8 IDS FHOD1 PPIH STRAP PLAA DSG4 FBXW7
MRPL18 TNK1 HSP90AB2P PKP3 POLR3D MSH3 RPL10L SCAMP3 GNAT3 TRMT2A MRPS26 DAP3 HSPE1 POLDIP3 KRT17 UQCRC2 NME1 HSP90B1 ATP2B2 IGF2R DDX28 AMPD1 TUBG1 SYK KPNA4
PRKACA ARPC3 TOP2A H1-2 MAT2A GCN1 SUN2 STUB1 PTPN11 FBL ACTB COPG2 CLTCL1 XPO5 SAMHD1 CPSF1 RANGAP1 RPN1 EEF1B2 PRKACB YBX3 PPIL1 RFC2 SNRPD1 MARCKS
PSMC4 CARS1 KYAT3 SLC16A1 AHSA1 LRRC47 GPI RPL7A MAPK8 ITSN2 MYH9 LONP1 VCL ZNG1F IPO9 CYP2C8 CSTA AGO2 PURA KRT7 SMURF2 GRWD1 APOE MRPS18B PUM3
SLC25A18 DPM1 ARHGEF2 CALCOCO2 CAP1 H3-3A RPP30 RPL8 PRMT5 TFRC EEF1A2 EIF3H UBR4 IDH3G EML4 NELFCD PSMA7 RPL31 BAX DDX27 DHX38 TTC1 GOLGA7 RPL3 TUBGCP2
FLG2 CAVIN3 SRSF1 UBAP2L EPS15L1 RBM26 USP39 PDCD6IP RARS1 XAB2 UBR2 DDX17 SRPRB CARD9 EIF3A KRT6C VCAM1 ALDH1L2 RASSF1 RPL23 TTLL12 ATL3 CBX3 PRKAA2 ZFR
PRPH ARFGEF2 IDH1 DUS3L MOGS AKR7A2 ACTR2 NDUFA13 FOXK1 GTF2I AGO3 ATAD3A S100A8 SRSF3 GNA13 TNIK SPR CSNK2A2 SCCPDH MRPS14 KRT3 THOC2 PRPF19 RPL4 RBM14
GAR1 HSP90AB1 S100A9 MAIP1 RBM15 POLD1 NFKB1 PRDX4 NDUFA8 ATP5PB LIN7A DNM1 NELFB PATL1 ARL1 DPYSL2 UTP3 SLC25A19 DENND3 RPL29 TUBB8 STOML2 CCT4 IDH3B HSP90AA4P
CORO1C MRPS11 SMARCC1 PPL LGALS3BP SUMO3 ECPAS G3BP1 TIAL1 HEXIM2 OPLAH IDH2 TMPO MDH2 RAP2B VAMP3 PHF5A LSM1 RPL32 H1-5 ABHD12 SLC27A2 PUS1 TSR1 XRCC1
NDUFAF3 MAP4 CHMP4B ANKRD17 EIF3L VARS2 PCMT1 RPS27 GNAO1 MAPKAP1 CNOT10 PKM THOC6 CYFIP1 NIPSNAP1 STOM ACSM3 TOE1 SDF4 RTRAF KRT6A DDX21 PRPF3 CAPN2 APEH
ATP6V1A EIF4G1 FCF1 UBE2S NDUFS1 FANCD2 PFN1 SRSF10 PLEC RSL1D1 YWHAZ MAPRE1 ALDH2 SNRNP200 GPKOW POLR2H CRYBG1 GNAL RPS20 RPSA ALDH3A2 SPTAN1 VAMP8 TMED9 PPP2R5E
HS2ST1 RAB11FIP5 APEX1 EIF2AK2 PSMD1 EIF4A2 AURKB NMT1 SNRPB2 NCAPD3 DDR1 RBM42 JUP TFE3 COLGALT1 NUP93 STRBP PSMD9 SLC1A3 SNRPF TRIM25 SEC23A HNRNPH2 ALG1 TGM1
USP15 DNAJC7 ASAH1 YARS2 STIP1 C18orf32 AP1G1 XPOT TIMM50 PRDX2 PTK2B NOP2 PDCD6 P4HA1 TRIM45 SNRPG IQGAP2 HK2 SRPX TUBAL3 GFPT2 MRPS12 PLIN3 COPB2 RPS4Y1
DDX5 RAC1 CSDE1 PRDX1 SNRPE GATAD2A CSTF2 GPC6 TRIM21 PTBP3 ASS1 PBXIP1 SEPTIN7 MYC HADHA RNGTT PLS3 EXOSC6 AUP1 NOC3L TRA2B LDHA HNRNPUL1 PNPLA6 ZWILCH
MIF HKDC1 MARK3 DSC1 CFL1 HSD17B10 FLII WRAP73 MCM2 RPL18 LPCAT1 PTBP1 HSPA9 SPTBN1 CAPZB RPL30 FAR1 EPN1 ABCD1 STMN1 GLUD1 NCAPG CNOT3 FARSB CUL3
RNASEH1 PSMB3 PRDX6 TUBB6 XRN1 LETM1 SCAP DNAJC10 KRT76 COASY SART3 EEF1E1 TRMT6 PPP6C RPN2 CPSF6 ERGIC3 CARM1 FIP1L1 ALB BMP2K SACM1L NUDC GTPBP1 ESF1
SHMT2 SLC25A6 ACTN2 CDC42 NOLC1 PCYOX1 SRRM2 MRPL40 MYO1F HNRNPL PPP2CB CCT3 IK ATP5MG RRP12 TOX4 MYO1E PCNA GFPT1 ARCN1 SNRPD3 SOX15 CAPNS1 CTPS2 UBE2M
NCOA5 GSN IKBKG SV2A ATG4A UNC80 RPL24 PAIP2 MAP1A NELFE PRRC2A PDIA3 RPS3A NOC4L RBM22 ZC3H11A DDX46 DBR1 CCDC88C MRPS7 TRIM29 XRCC4 IGF2BP1 NQO1 PRMT1
CAPN1 SF3B1 MARK4 PRKAA1 TRA2A RXRB PDIA6 EPB41L1 LPCAT2 BYSL MRPS31 NDUFA5 TBK1 RPS6KA1 TRMT61B CKB FUBP3 PNP MELK NPLOC4 AKAP8L MRE11 CDK9 IQGAP1 CDSN
PEBP1 BUD31 TUBA1C PTPN23 ALDH1B1 CUL1 FASN QARS NUMA1 RUVBL1 MAP4K4 MAP3K3 PUM1 CCDC85C MCM5 TRAP1 SSR3 SNRNP27 PGAM5 KIF5C NUP153 ACAT1 IFIH1 PSMD3 RASAL3
TIMM10 NAP1L1 NUP188 LDHB RNPS1 LMNB1 SERPINH1 RAB10 POLR2I CELF1 EEF1G MCC PWP1 TTC9C C19orf53 CDK2AP1 DNAJA3 IPO8 RPS10 TP53 PSMD2 SUPV3L1 TNS2 PHB1 LTV1
PRKAB2 ELP1 CAND1 DDX55 HLA-B GNAI3 SSBP1 PPP1CC RPL11 HSPA7 NCBP1 DNAJA1 PNO1 MVP ZRANB2 BZW1 TCP1 UBE3C ACTN3 MYL6 EIF5A HNRNPAB SIK2 HACL2 RBM4
ANXA2 ATP1B3 RPL6 NQO2 ACTG1 EIF3D EIF3K TBL2 LRRC8C SNRPA1 STAT3 HARS2 ESYT1 COPE BMS1 ELAVL1 NCKAP1L HNRNPA2B1 DHX9 TNNT1 HDAC6 ATAD3C U2AF1 MRPS35 RBBP4
EIF4G3 HMGA1 RNMT GTF3C5 HSPBP1 DOK1 NELFA GTF3C4 DNM2 GCDH SEC24B PIM1 CDK3 CALM1 VSIG8 CPT2 FAM162A SDHA IGF2BP3 FKBP8 HASPIN MACROH2A1 AP2A1 LSM2 RECQL
LAGE3 PRKCD LMNA FBXW8 PABPC3 ATIC MRPS27 CSNK2B MRPS28 HNRNPD GP1BB HBZ EPB41L2 RBMX
